Structure: embryo (part 10 of 14)
Species: Mus musculus
Database: Alliance of Genome Resources curated wild-type expression
Identifier: EMAPA:16039
Parent terms: part of mouse; part of conceptus
Child terms with annotated genes: inner cell mass (905); epiblast (183); body cavity or lining (927); embryo endoderm (455); embryo ectoderm (9608); embryo mesoderm (699); primitive streak (356); organ system (15380); branchial arch (1549); tail bud (85); epithelium (5537); mesendoderm (34); connective tissue (2614); organ (14810); embryo mesenchyme (4473); body region (13315)
Aspect: anatomical structure
Further genes annotated only to more specific terms: 9537

Genes expressed here, continued:
- Dhh: (TS15, RT-PCR) PMID:9152011; (TS23, RT-PCR)
- D11Pas21: (TS17, RT-PCR) PMID:12383505; (TS22, RT-PCR) PMID:12383505
- Zfp423: (TS17, RNA in situ) PMID:15048087; (TS20, RNA in situ) PMID:15048087; 1 more
- Kdm5b: (TS11, RNA in situ) PMID:17302988; (TS15, RNA in situ) PMID:17302988; 3 more
- Lactb: (TS11, RT-PCR) PMID:32987154; (TS13, RT-PCR) PMID:32987154
- Mrm3 (mitochondrial rRNA methyltransferase 3): (TS11, RT-PCR); (TS20, knock-in reporter) PMID:24194600; 2 more
- Ddrgk1: (TS20, knock-in reporter) PMID:24194600
- Hoxb8: (TS11, RT-PCR) PMID:9108390; (TS11, RNA in situ) PMID:12917291; 17 more
- Dpp6: (TS23, northern) PMID:9811881; (TS18, northern) PMID:9811881; 2 more
- Rnf128: (TS16, RNA in situ) PMID:12435366; (TS15, RT-PCR) PMID:18425126
- Megf10: (TS18, RT-PCR) PMID:17643423; (TS25, RT-PCR) PMID:17643423; 2 more
- Col4a6: (TS15, RT-PCR) PMID:14998921; (TS17, RT-PCR) PMID:14998921
- Bmper: (TS13, RNA in situ) PMID:18789316; (TS22, knock-in reporter) PMID:18644438; 2 more
- Ap1m1: (TS17, RNA in situ) PMID:11591131
- Plpp2: (TS15, RNA in situ) PMID:12925589
- Spty2d1: (TS15, RNA in situ)
- Sorbs2 (sorbin and SH3 domain containing 2): (TS20, knock-in reporter) PMID:24194600; (TS21, western) PMID:21689717
- Pskh1: (TS20, knock-in reporter) PMID:24194600; (TS15, RT-PCR) PMID:27340223
- Exosc2: (TS09, RT-PCR) PMID:37940010; (TS11, RT-PCR) PMID:37940010; 1 more
- Zfp36l2 (zinc finger protein 36, C3H type-like 2): (TS22, RNA in situ) PMID:19633199; (TS22, northern) PMID:19633199; 13 more
- Kcnj6: (TS15, RNA in situ) PMID:12466855; (TS23, RT-PCR)
- Ctnna2: (TS17, western) PMID:8174789
- Slc6a13: (TS23, RT-PCR)
- Dop1b: (TS13, RT-PCR) PMID:12466854; (TS20, RT-PCR) PMID:12466854; 2 more
- Ank3: (TS11, RNA in situ) PMID:18973680
- Clcf1: (TS20, knock-in reporter) PMID:27626380; (TS25, RT-PCR) PMID:15051883; 3 more
- Sf3b5: (TS11, RNA in situ) PMID:18973680; (TS13, RNA in situ) PMID:18973680
- Rspo2: (TS10, RT-PCR) PMID:17035101; (TS18, RT-PCR) PMID:17035101; 3 more
- G6pc2: (TS21, RT-PCR) PMID:10078553; (TS20, RT-PCR) PMID:10078553; 3 more
- Mir145a (microRNA 145a): (TS15, RNA in situ) PMID:16369549; (TS17, RNA in situ) PMID:16369549
- Spp1: (TS20, knock-in reporter) PMID:24194600; (TS21, western) PMID:9614184; 4 more
- Ppp2r3c: (TS23, northern) PMID:18715506; (TS10, northern) PMID:18715506; 2 more
- Rassf9: (TS13, RNA in situ) PMID:22008794
- Zdhhc8: (TS22, RT-PCR) PMID:14614146; (TS16, RT-PCR) PMID:14614146
- Eif3b: (TS11, RT-PCR) PMID:9811942; (TS15, western) PMID:34752747
- Sltm: (TS21, knock-in reporter) PMID:30782847
- Mia3: (TS12, RNA in situ) PMID:15183315; (TS26, RT-PCR) PMID:11839810
- Gm2a: (TS24, RNA in situ) PMID:15226823; (TS10, northern) PMID:9060405; 3 more
- Sbsn: (TS13, RNA in situ) PMID:18973680; (TS25, northern) PMID:12228223; 3 more
- Nckap1l (NCK associated protein 1 like): (TS18, RT-PCR) PMID:19015308; (TS25, RT-PCR) PMID:19015308; 2 more
- Tmem14c: (TS23, RT-PCR) PMID:25157825; (TS10, RT-PCR) PMID:25157825; 2 more
- Mx1: (TS15, RT-PCR) PMID:12466854
- Maged1: (TS18, northern) PMID:12204258; (TS10, northern) PMID:12204258; 5 more
- Lipa: (TS14, RT-PCR) PMID:22045912
- Nefl: (TS23, RT-PCR)
- Nrros (negative regulator of reactive oxygen species): (TS23, RNA in situ) PMID:21267068
- Prg2: (TS25, RT-PCR) PMID:10770291; (TS23, RT-PCR) PMID:10770291; 2 more
- Gdap2: (TS10, RT-PCR) PMID:10217254; (TS20, RT-PCR) PMID:10217254
- Zbtb7a: (TS18, northern) PMID:9927193; (TS23, northern) PMID:9927193; 1 more
- Patz1: (TS13, RNA in situ) PMID:22886576; (TS15, RNA in situ) PMID:22886576
- Rpl28 (ribosomal protein L28): (TS11, RT-PCR) PMID:9811942; (TS20, northern) PMID:7515017
- Pip4k2a: (TS15, RT-PCR) PMID:23437000
- Egfl8: (TS23, northern) PMID:15162510; (TS20, northern) PMID:15162510; 1 more
- Acly: (TS10, northern) PMID:14662765; (TS25, northern) PMID:14662765; 3 more
- Def6 (differentially expressed in FDCP 6): (TS23, northern) PMID:10460589; (TS18, northern) PMID:10460589; 2 more
- Pi4k2a: (TS20, knock-in reporter) PMID:19581584
- Nucleolin: (TS07, immunohistochemistry) PMID:34381042
- Braf: (TS19, northern) PMID:10704835; (TS17, northern) PMID:9207797; 12 more
- Hgf: (TS15, RNA in situ) PMID:8681797; (TS16, RNase protection) PMID:8081873; 2 more
- Phactr4: (TS24, RNA in situ) PMID:22766235
- Ucma: (TS23, northern) PMID:17707622; (TS24, northern) PMID:17707622
- Cldn9: (TS19, RNA in situ) PMID:26238476
- Cldn13: (TS19, RT-PCR) PMID:20844758; (TS23, RT-PCR) PMID:20844758; 3 more
- Tcf7l1: (TS17, RNA in situ) PMID:19303461; (TS13, RNA in situ) PMID:9488439; 7 more
- Grb10: (TS21, RT-PCR) PMID:9448292; (TS20, western) PMID:12829789; 7 more
- Serpinh1: (TS19, western) PMID:12748967; (TS26, western) PMID:9880238; 7 more
- Npas3: (TS23, northern) PMID:10534623; (TS19, northern) PMID:10534623; 2 more
- Rspo4: (TS19, RNA in situ) PMID:26238476; (TS17, RNA in situ) PMID:26238476; 5 more
- Tyms: (TS20, knock-in reporter) PMID:24194600
- Tmtc4: (TS23, RNA in situ) PMID:21267068
- Cdo1: (TS22, RT-PCR) PMID:26119969; (TS17, RT-PCR) PMID:26119969; 4 more
- Sp8: (TS15, RNA in situ) PMID:15358670
- Coro1b: (TS25, northern) PMID:9778037; (TS10, northern) PMID:9778037; 3 more
- Unc5a: (TS11, RT-PCR) PMID:20637190
- Mpeg1: (TS23, RNA in situ) PMID:21267068
- Il27 (interleukin 27): (TS06, RT-PCR) PMID:12646495; (TS08, RT-PCR) PMID:12646495
- Me1: (TS11, RT-PCR) PMID:17697936
- Gprc5c (G protein-coupled receptor, family C, group 5, member C): (TS15, northern) PMID:15677768
- Tmsb15b2: (TS22, RT-PCR) PMID:19233202; (TS23, RT-PCR) PMID:19233202; 9 more
- Dmbx1: (TS08, RT-PCR) PMID:18061570; (TS17, northern) PMID:12055180; 9 more
- Ism1: (TS14, RT-PCR) PMID:24675886; (TS17, RT-PCR) PMID:24675886; 5 more
- Afp: (TS24, RT-PCR) PMID:20609214; (TS24, RT-PCR) PMID:27904043; 21 more
- Anp32b: (TS22, RT-PCR) PMID:17540781; (TS23, RNA in situ) PMID:21267068
- Arhgef15: (TS23, RNA in situ) PMID:21267068
- Ube2m: (TS20, knock-in reporter) PMID:24194600
- Gpx7 (glutathione peroxidase 7): (TS23, RNA in situ) PMID:21267068; (TS21, RT-PCR) PMID:18762024
- Inha: (TS21, RNase protection) PMID:7600958; (TS19, RNase protection) PMID:7600958; 5 more
- Mir335: (TS09, RT-PCR) PMID:24449834; (TS16, RT-PCR) PMID:17597072; 3 more
- Rrad: (TS10, northern) PMID:16221735; (TS20, knock-in reporter) PMID:24194600; 3 more
- Baiap2l1: (TS13, RNA in situ) PMID:18973680; (TS11, RNA in situ) PMID:18973680
- Blm: (TS21, western) PMID:14642567; (TS24, northern) PMID:9808625; 6 more
- Nup50: (TS20, western) PMID:10891500; (TS21, knock-in reporter) PMID:10891500; 6 more
- Mrpl24: (TS11, RT-PCR) PMID:32987154; (TS13, RT-PCR) PMID:32987154
- Pfkl: (TS13, RT-PCR) PMID:12466854; (TS26, RT-PCR) PMID:12466854; 4 more
- Gldc: (TS19, western) PMID:35727412; (TS15, RT-PCR) PMID:25736695; 1 more
- Sdha: (TS15, RT-PCR) PMID:28173120; (TS20, knock-in reporter) PMID:24194600; 2 more
- Slc7a9: (TS23, RNA in situ) PMID:21267068
- Tlnrd1: (TS18, northern) PMID:11247670; (TS10, northern) PMID:11247670; 2 more
- Pitx1: (TS25, northern) PMID:9186059; (TS23, RT-PCR) PMID:10861284; 5 more
- Bmp5: (TS25, RT-PCR) PMID:15342483; (TS12, RNA in situ) PMID:10079236
- Hacd3: (TS13, RNA in situ) PMID:18973680; (TS11, RNA in situ) PMID:18973680
- Pde4dip: (TS24, RNA in situ) PMID:15226823
- Foxf2: (TS19, RNA in situ) PMID:26238476
- Fubp1: (TS23, western) PMID:26095368
- Spout1 (SPOUT domain containing methyltransferase 1): (TS11, RT-PCR) PMID:9811942
- Ddx4 (DEAD box helicase 4): (TS13, RT-PCR) PMID:37395395
- Rxrb (retinoid X receptor beta): (TS19, northern) PMID:8199055; (TS16, RT-PCR) PMID:15112104; 25 more
- Tnfrsf1b: (TS12, RT-PCR) PMID:19004856; (TS09, northern) PMID:21153132; 5 more
- Ppm1g: (TS23, northern) PMID:8649829; (TS19, northern) PMID:8649829; 4 more
- Slc12a5 (solute carrier family 12, member 5): (TS26, RNA in situ) PMID:15567717; (TS23, RNA in situ) PMID:21267068; 1 more
- Xdh: (TS15, RT-PCR) PMID:10753524
- Colgalt1: (TS17, western) PMID:31759980
- Macrod2: (TS10, RT-PCR) PMID:30619475; (TS16, RT-PCR) PMID:30619475; 4 more
- Tmem235: (TS10, RT-PCR) PMID:21276448; (TS23, RT-PCR) PMID:21276448; 2 more
- Wasf1: (TS14, knock-in reporter) PMID:12716942; (TS10, RT-PCR) PMID:12856283; 3 more
- Mir136: (TS24, RT-PCR) PMID:26138477; (TS20, RT-PCR) PMID:39382697
- Slc34a2: (TS09, RT-PCR) PMID:19233126; (TS11, RT-PCR) PMID:19233126; 1 more
- Gm12829: (TS12, RT-PCR) PMID:31784461
- Aff1: (TS13, RNA in situ) PMID:9365243; (TS15, RNA in situ) PMID:9365243
- Tctn1 (tectonic family member 1): (TS19, RT-PCR) PMID:16357211; (TS15, RNA in situ) PMID:16357211
- Aopep: (TS19, northern) PMID:17803194
- Lims1: (TS25, northern) PMID:12651156; (TS11, western) PMID:15798193; 13 more
- Mtf2: (TS11, RNA in situ) PMID:17266133
- Mir138-2: (TS17, RNA in situ) PMID:16369549; (TS15, RNA in situ) PMID:16369549
- Mip: (TS23, RT-PCR); (TS20, RT-PCR) PMID:17377981; 1 more
- Higd1a: (TS17, RT-PCR) PMID:17170753
- Sema5b: (TS23, northern) PMID:8817451; (TS20, northern) PMID:8817451; 5 more
- Kit: (TS19, immunohistochemistry) PMID:7521281; (TS19, RT-PCR) PMID:9058795; 18 more
- C1ql3: (TS23, RT-PCR) PMID:21378161; (TS10, RT-PCR) PMID:21378161; 2 more
- Ssbp4: (TS20, RNA in situ) PMID:26965372; (TS15, RNA in situ) PMID:26965372
- Gins1: (TS09, immunohistochemistry) PMID:16287864
- Hacd1: (TS10, RT-PCR) PMID:26160855; (TS23, RT-PCR) PMID:26160855; 2 more
- Mir182: (TS15, RNA in situ) PMID:16369549; (TS17, RNA in situ) PMID:16369549
- Rab11fip4: (TS13, RNA in situ) PMID:17089410; (TS10, RT-PCR) PMID:16138909; 1 more
- Rbms3: (TS11, RNA in situ) PMID:18973680; (TS13, RNA in situ) PMID:18973680
- Mir302a: (TS11, RNA in situ) PMID:18710938; (TS13, RT-PCR) PMID:18710938; 2 more
- Cldn5: (TS14, northern) PMID:9192844; (TS21, northern) PMID:9192844; 6 more
- Stk16: (TS21, RNA in situ) PMID:9817935; (TS18, northern) PMID:9878782; 9 more
- Mxd1: (TS17, RNA in situ) PMID:10616903
- Mrpl52: (TS11, RT-PCR) PMID:32987154; (TS13, RT-PCR) PMID:32987154
- Gli3: (TS17, northern) PMID:8150204; (TS25, northern) PMID:1289066; 47 more
- Myg1: (TS20, RNA in situ) PMID:19014353; (TS18, RT-PCR) PMID:19014353; 5 more
- Timm22: (TS09, RT-PCR); (TS20, knock-in reporter) PMID:24194600; 2 more
- Pfkm (phosphofructokinase, muscle): (TS22, RT-PCR) PMID:15020257; (TS21, RT-PCR) PMID:15020257; 4 more
- Eif3e (eukaryotic translation initiation factor 3, subunit E): (TS16, northern) PMID:7853537; (TS22, immunohistochemistry) PMID:9260927; 10 more
- Gpr6: (TS23, RT-PCR) PMID:14592418; (TS25, RT-PCR) PMID:14592418
- Oc90 (otoconin 90): (TS16, RT-PCR) PMID:16326081
- Shc4: (TS20, immunohistochemistry) PMID:21117147
- Kremen1: (TS13, RNA in situ) PMID:12421700; (TS18, northern) PMID:11267660; 9 more
- Klf16: (TS16, RNA in situ) PMID:11744383
- Pitx2: (TS17, RNA in situ) PMID:11493526; (TS25, RT-PCR) PMID:11157981; 30 more
- Raver2: (TS15, RNA in situ) PMID:16051233; (TS20, northern) PMID:16051233; 12 more
- Fzd9: (TS09, RT-PCR) PMID:17576136; (TS13, RT-PCR) PMID:17576136; 8 more
- Toe1: (TS20, knock-in reporter) PMID:24194600
- Adh1: (TS15, RT-PCR) PMID:10753524; (TS15, RNA in situ) PMID:8621625; 3 more
- Tmprss6: (TS21, RT-PCR) PMID:12744720; (TS13, RT-PCR) PMID:12744720; 5 more
- Tenm3: (TS11, RNA in situ) PMID:12915301
- Prmt5: (TS09, immunohistochemistry) PMID:21159818; (TS24, RNA in situ) PMID:15226823
- Fstl1: (TS23, RT-PCR) PMID:20861081; (TS20, western) PMID:20861081; 9 more
- Ufl1: (TS19, western) PMID:25952549
- Limd1: (TS17, RNA in situ) PMID:12533789
- Adap2: (TS13, RT-PCR) PMID:16138909; (TS10, RT-PCR) PMID:16138909
- Jund: (TS23, RT-PCR)
- Ptprd: (TS11, RNA in situ) PMID:18973680
- Mir465: (TS17, RT-PCR) PMID:35677715; (TS11, RT-PCR) PMID:35677715
- E2f1: (TS17, western) PMID:10853823; (TS19, western) PMID:10853823; 10 more
- Izumo1r: (TS15, RT-PCR) PMID:11111049; (TS13, RT-PCR) PMID:11111049; 2 more
- Noc3l: (TS24, RT-PCR) PMID:11146508; (TS17, RT-PCR) PMID:11146508; 2 more
- Gtf2h5: (TS11, RT-PCR) PMID:9811942
- Cdc25b: (TS17, RT-PCR) PMID:12471023
- Myh10: (TS19, immunohistochemistry) PMID:14594953
- Ulk1: (TS24, RNA in situ) PMID:15226823
- Ephb1: (TS19, RNA in situ) PMID:7609620; (TS21, RNA in situ) PMID:7609620
- Gpc3: (TS13, RNA in situ) PMID:18973680; (TS11, RNA in situ) PMID:18973680
- Abcb1a: (TS23, RT-PCR); (TS14, RT-PCR) PMID:16458078
- Nuak1: (TS26, knock-in reporter) PMID:16715502; (TS22, knock-in reporter) PMID:16715502; 2 more
- Slc35f1: (TS23, RNA in situ) PMID:21267068
- Trib1: (TS25, RT-PCR) PMID:18593568
- Sdhb: (TS22, RNA in situ) PMID:17626619
- Socs2: (TS25, northern) PMID:11401434; (TS18, northern) PMID:11401434; 2 more
- Mxd3: (TS11, RNA in situ) PMID:18973680; (TS24, RNA in situ) PMID:15226823; 2 more
- D11Pas33: (TS22, RT-PCR) PMID:12383505; (TS17, RT-PCR) PMID:12383505
- Stk17b: (TS26, RNA in situ) PMID:16517594; (TS22, RNA in situ) PMID:16517594; 1 more
- Stk36: (TS20, northern) PMID:16958114
- Ca11 (carbonic anhydrase 11): (TS25, RT-PCR) PMID:12531530; (TS10, RT-PCR) PMID:12531530; 6 more
- Mkln1 (muskelin 1, intracellular mediator containing kelch motifs): (TS20, RNA in situ) PMID:17049906; (TS22, RNA in situ) PMID:17049906
- Pdk4: (TS15, RT-PCR) PMID:16341224
- Ltbp3: (TS14, RNA in situ) PMID:7730318; (TS21, RNA in situ) PMID:7730318; 2 more
- Rpl34: (TS23, RNA in situ) PMID:21267068
- Pim2: (TS24, northern) PMID:15199164; (TS24, northern) PMID:9294606
- Ahsp (alpha hemoglobin stabilizing protein): (TS23, RNA in situ) PMID:21267068
- Ppp1cc: (TS21, western) PMID:18641122
- Tada2b: (TS15, western) PMID:19103755
- Lamb3: (TS23, RT-PCR); (TS16, RT-PCR) PMID:23472759
- Ttyh2 (tweety family member 2): (TS24, RNA in situ) PMID:15226823
- Mvk: (TS11, RNA in situ) PMID:18973680; (TS13, RNA in situ) PMID:18973680
- Rbm15: (TS15, RNA in situ) PMID:18981216
- Ube2a: (TS20, knock-in reporter) PMID:24194600
- Skic8: (TS24, RNA in situ) PMID:15226823
- Afm (afamin): (TS23, RT-PCR) PMID:12297623
- Alg13: (TS19, RNA in situ) PMID:26238476; (TS17, RNA in situ) PMID:26238476
- Ctsz: (TS11, RT-PCR) PMID:9811942; (TS15, RT-PCR) PMID:17222401
- Pla2g7: (TS11, RNA in situ) PMID:18973680
- Parva: (TS18, northern) PMID:11171322; (TS10, northern) PMID:11171322; 3 more
- Zfp622: (TS24, RNA in situ) PMID:15226823
- Dvl3: (TS14, RNA in situ) PMID:8922524; (TS23, RT-PCR); 5 more
- Prodh: (TS22, RT-PCR) PMID:14614146; (TS16, RT-PCR) PMID:14614146
- Cyp2r1: (TS10, RT-PCR) PMID:15752708
- B3galt5: (TS15, RT-PCR) PMID:12466854
- Nfatc2: (TS18, northern) PMID:9388475; (TS10, northern) PMID:9388475; 2 more
- Adamtsl2: (TS25, northern) PMID:17509843; (TS11, RT-PCR) PMID:20637190; 3 more
- Plekha1: (TS11, RNA in situ) PMID:18973680; (TS13, RNA in situ) PMID:18973680
- Tent5a: (TS25, RT-PCR) PMID:26803617
- Spata24: (TS13, RT-PCR) PMID:19515240; (TS19, RT-PCR) PMID:19515240; 4 more
- Nt5e: (TS23, RT-PCR)
- Lama2 (laminin, alpha 2): (TS16, RT-PCR) PMID:23472759
- Srsf3: (TS22, RNA in situ) PMID:31145021; (TS17, RNA in situ) PMID:31145021; 4 more
- Zfp943: (TS13, RNA in situ) PMID:18973680; (TS11, RNA in situ) PMID:18973680
- Ndst1: (TS19, RT-PCR) PMID:22049073; (TS23, RT-PCR) PMID:11087757; 3 more
- Dbf4: (TS20, knock-in reporter) PMID:24194600
- Serpinb6a: (TS17, northern) PMID:16175637
- Atp6v0d1: (TS25, northern) PMID:12527205; (TS18, northern) PMID:12527205; 7 more
- Ca12: (TS18, RT-PCR) PMID:14983512; (TS23, RT-PCR) PMID:14983512; 2 more
- Cdc45: (TS12, RT-PCR) PMID:10051334; (TS22, RT-PCR) PMID:14614146; 5 more
- Mir217: (TS17, RNA in situ) PMID:16369549
- Pou2f1: (TS21, RNase protection) PMID:8441632; (TS11, RT-PCR) PMID:19147497; 1 more
- Gap43: (TS16, RT-PCR) PMID:14614146; (TS22, RT-PCR) PMID:14614146; 3 more
- Kdg4: (TS11, RT-PCR) PMID:32987154; (TS13, RT-PCR) PMID:32987154
- Ptprr: (TS21, northern) PMID:7832766; (TS24, RNA in situ) PMID:15226823
- Foxg1: (TS17, knock-in reporter) PMID:10837119; (TS12, RNA in situ) PMID:11731460; 3 more
- Myh2: (TS26, northern) PMID:15968549; (TS23, northern) PMID:15968549; 6 more
- Celsr2: (TS12, RNA in situ) PMID:17937400; (TS11, RNA in situ) PMID:17937400; 1 more
- Pax9: (TS23, RNase protection) PMID:7649395; (TS15, RT-PCR) PMID:35645295; 9 more
- Acaa1a: (TS15, western) PMID:11171065; (TS15, northern) PMID:11171065
- Dbn1: (TS20, knock-in reporter) PMID:24194600
- Slc25a39: (TS20, northern) PMID:10922068
- Mir125b-2 (microRNA 125b-2): (TS19, northern) PMID:16247770; (TS22, northern) PMID:16247770; 6 more
- Mir181c: (TS16, RT-PCR) PMID:17597072; (TS09, RT-PCR) PMID:23390484
- Hoxa4: (TS17, RT-PCR) PMID:33257809; (TS17, RT-PCR) PMID:25099890; 24 more
- Adar: (TS20, knock-in reporter) PMID:24194600
- Surf6: (TS11, RT-PCR) PMID:9811942; (TS11, RT-PCR) PMID:12566387
- Mcc: (TS13, RT-PCR) PMID:22016184; (TS17, western) PMID:22016184; 9 more
- Cxcr2 (C-X-C motif chemokine receptor 2): (TS13, RT-PCR) PMID:11444905; (TS21, RT-PCR) PMID:11444905; 3 more
- Dctn6: (TS13, RT-PCR); (TS11, RT-PCR); 1 more
- Epb41l4a: (TS20, knock-in reporter) PMID:24194600
- Plaur: (TS22, RT-PCR) PMID:11154109; (TS13, RT-PCR) PMID:11154109; 2 more
- Ramac: (TS13, RNA in situ) PMID:18973680; (TS11, RNA in situ) PMID:18973680
- Ptov1 (prostate tumor over expressed gene 1): (TS13, RNA in situ) PMID:18973680; (TS11, RNA in situ) PMID:18973680
- Mt2: (TS17, RT-PCR) PMID:19538749; (TS21, RNase protection) PMID:9582278
- Fadd: (TS20, northern) PMID:9506948; (TS16, RNA in situ) PMID:9506948; 6 more
- Snx18: (TS20, knock-in reporter) PMID:24194600
- Sds: (TS10, RT-PCR) PMID:15757516; (TS18, RT-PCR) PMID:15757516; 2 more
- Mtfr1: (TS13, RNA in situ) PMID:18973680; (TS11, RNA in situ) PMID:18973680
- Proc (protein C): (TS11, RT-PCR) PMID:11154109; (TS19, RT-PCR) PMID:11154109; 6 more
- Hotair: (TS20, RNA in situ) PMID:27977683; (TS21, RNA in situ) PMID:21637793
- Pkd1: (TS19, western) PMID:9140045; (TS26, western) PMID:20808796; 20 more
- Gfra4 (glial cell line derived neurotrophic factor family receptor alpha 4): (TS25, northern) PMID:10958791; (TS23, northern) PMID:10958791
- Pip4k2c: (TS20, knock-in reporter) PMID:24194600
- Ctf2: (TS25, RT-PCR) PMID:15051883; (TS23, RT-PCR) PMID:15051883; 2 more
- Insl6 (insulin-like 6): (TS13, RT-PCR) PMID:19520787; (TS15, RT-PCR) PMID:19520787; 5 more
- Esm1: (TS26, RT-PCR) PMID:40096611; (TS18, RT-PCR) PMID:40096611; 5 more
- Prdm9: (TS19, RT-PCR) PMID:19050759
- Mir20a: (TS17, northern) PMID:16582102; (TS15, RNA in situ) PMID:16369549; 6 more
- Gbx2: (TS13, RT-PCR) PMID:16651541; (TS17, RT-PCR) PMID:16651541; 25 more
- Mrps24: (TS11, RT-PCR) PMID:32987154; (TS13, RT-PCR) PMID:32987154
- Sike1: (TS19, western) PMID:39417621
- Lhx2: (TS14, RNA in situ) PMID:11641222
- H4c8: (TS20, RT-PCR) PMID:21605641; (TS09, RT-PCR) PMID:21605641; 3 more
- Nedd9 (neural precursor cell expressed, developmentally down-regulated gene 9): (TS17, western) PMID:18282814
- Hlx: (TS12, RNase protection) PMID:1672660; (TS22, RNase protection) PMID:1672660; 6 more
- Slc26a8 (solute carrier family 26, member 8): (TS23, RNA in situ) PMID:21267068
- Kmt5b: (TS17, knock-in reporter) PMID:36897941; (TS23, northern) PMID:18676810; 4 more
- Klf9: (TS24, RNA in situ) PMID:11335124; (TS19, RNA in situ) PMID:26238476; 3 more
- Mlx: (TS20, knock-in reporter) PMID:24194600
- Ube2v2: (TS23, RNA in situ) PMID:21267068
- Limk1: (TS15, RT-PCR) PMID:22173944; (TS15, western) PMID:22173944; 9 more
- Ifna7: (TS22, northern) PMID:7925651; (TS26, northern) PMID:7925651; 1 more
- Sesn1: (TS20, knock-in reporter) PMID:24194600
- Mir100: (TS17, RNA in situ) PMID:16369549
- Rps4l (ribosomal protein S4-like): (TS23, RNA in situ) PMID:21267068
- Ccl26: (TS20, knock-in reporter) PMID:24194600
- Foxl1: (TS13, RT-PCR) PMID:23369715; (TS19, RNase protection) PMID:7689224; 7 more
- Ctdsp2: (TS13, RNA in situ) PMID:18973680; (TS11, RNA in situ) PMID:18973680
- Arln: (TS13, RNA in situ) PMID:18973680; (TS11, RNA in situ) PMID:18973680; 1 more
- St8sia1: (TS23, RT-PCR)
- Col15a1: (TS10, northern) PMID:9339358; (TS18, northern) PMID:9339358; 2 more
- Slc25a5: (TS23, RNA in situ) PMID:21267068
- Smyd4 (SET and MYND domain containing 4): (TS10, RT-PCR) PMID:10217254; (TS20, RT-PCR) PMID:10217254
- Chaf1b: (TS15, RNA in situ) PMID:12466855; (TS26, RT-PCR) PMID:12466854; 4 more
- Atm: (TS15, RT-PCR) PMID:23900276; (TS21, RNA in situ) PMID:8969240; 4 more
- Pbx1: (TS19, western) PMID:31625560; (TS17, RT-PCR) PMID:17353115; 8 more
- Fzd6: (TS23, RT-PCR) PMID:17064353; (TS24, RNA in situ) PMID:15226823; 9 more
- Grhl3: (TS22, RT-PCR) PMID:14608380; (TS23, RNA in situ) PMID:14608380; 5 more
- Ap1m2: (TS17, RNA in situ) PMID:11591131
- Lrfn5: (TS24, northern) PMID:16828986; (TS23, northern) PMID:16828986; 6 more
- Ubald1: (TS24, RNA in situ) PMID:15226823
- Myrip: (TS23, RT-PCR) PMID:12221080; (TS25, RT-PCR) PMID:12221080; 1 more
- Lilra6: (TS20, RT-PCR) PMID:23874215
- H2-Q6 (histocompatibility 2, Q region locus 6): (TS20, RT-PCR) PMID:18416856; (TS22, RT-PCR) PMID:18416856; 2 more
- Ermap: (TS23, northern) PMID:10721728; (TS25, northern) PMID:10721728; 1 more
- Tufm: (TS23, RNA in situ) PMID:21267068
- Gk: (TS10, northern) PMID:15845384; (TS23, northern) PMID:15845384; 3 more
- Tab2: (TS19, RNA in situ) PMID:12556483
- Cltc: (TS15, western) PMID:26884322
- Gal: (TS23, RT-PCR); (TS15, RT-PCR) PMID:17222401; 1 more
- Fga: (TS17, RT-PCR) PMID:11154109; (TS11, RT-PCR) PMID:11154109; 7 more
- Slc8a2 (solute carrier family 8 (sodium/calcium exchanger), member 2): (TS23, RNA in situ) PMID:21267068
- Jpt2: (TS24, RNA in situ) PMID:15226823
- Irs1: (TS23, northern) PMID:9348224; (TS25, northern) PMID:9348224; 2 more
- Mtmr2: (TS17, RNA in situ) PMID:11867209; (TS15, RNA in situ) PMID:11867209; 2 more
- Max: (TS15, RNase protection) PMID:11742404
- Bcl7c: (TS22, RT-PCR) PMID:17540781
- Acox2: (TS15, northern) PMID:11171065
- Wwtr1: (TS20, western) PMID:20412773; (TS15, RT-PCR) PMID:19289085; 1 more
- Mir125a: (TS15, northern) PMID:16247770; (TS26, northern) PMID:16247770; 8 more
- Resp18 (regulated endocrine-specific protein 18): (TS19, RT-PCR) PMID:21104147; (TS21, RT-PCR) PMID:21104147; 2 more
- Plac9: (TS25, northern) PMID:12758124; (TS23, northern) PMID:12758124; 4 more
- Hbb-b2: (TS21, RT-PCR) PMID:23074246; (TS16, RNA in situ) PMID:11318609
- Tango2: (TS22, RT-PCR) PMID:14614146; (TS16, RT-PCR) PMID:14614146
- Ebf3: (TS20, RT-PCR) PMID:24786561; (TS19, RT-PCR) PMID:24786561; 9 more
- Ipo9: (TS24, RNA in situ) PMID:15226823
- Gbx1: (TS12, RNA in situ) PMID:12799077; (TS12, RNA in situ) PMID:14745958; 3 more
- Dyrk1a: (TS23, RT-PCR) PMID:8975710; (TS18, northern) PMID:8975710; 13 more
- Cd99l2: (TS13, RNA in situ) PMID:18973680; (TS11, RNA in situ) PMID:18973680
- Hunk: (TS15, RT-PCR) PMID:12466854; (TS15, RNA in situ) PMID:12466855; 1 more
- Blnk (B cell linker): (TS23, northern) PMID:9683264; (TS25, northern) PMID:9683264; 2 more
- Cd302: (TS19, RNA in situ) PMID:26238476
- Ncam1: (TS15, western) PMID:1821845; (TS15, western) PMID:8176756; 23 more
- Paox (polyamine oxidase (exo-N4-amino)): (TS26, RT-PCR) PMID:12660232; (TS15, RT-PCR) PMID:12660232; 5 more
- Eif5a (eukaryotic translation initiation factor 5A): (TS11, western) PMID:20458750; (TS20, RT-PCR) PMID:20458750; 28 more
- Fbxo8: (TS19, RNA in situ) PMID:26238476
- Trpm5: (TS24, RT-PCR) PMID:10915772; (TS20, RT-PCR) PMID:10915772
- Xlr5c: (TS19, RT-PCR) PMID:8828036; (TS20, RT-PCR) PMID:8828036; 8 more
- Melk (maternal embryonic leucine zipper kinase): (TS20, RT-PCR) PMID:10417823; (TS17, RT-PCR) PMID:10417823; 3 more
- Arl6ip4: (TS15, RT-PCR) PMID:20178780; (TS15, RNA in situ) PMID:20178780
- Alkbh1: (TS20, RNA in situ) PMID:21072209; (TS20, RT-PCR) PMID:21072209; 3 more
- Pold3 (polymerase (DNA-directed), delta 3, accessory subunit): (TS23, RNA in situ) PMID:21267068
- Ccr7: (TS21, RT-PCR) PMID:36139418
- Acvrl1: (TS25, RT-PCR) PMID:15342483; (TS23, RNA in situ) PMID:21267068
- Cbfb: (TS19, RT-PCR) PMID:8929538; (TS20, western) PMID:8929537; 2 more
- Aatf: (TS19, RNA in situ) PMID:11071758; (TS13, RNA in situ) PMID:11071758; 6 more
- Syn3: (TS20, knock-in reporter) PMID:24194600
- mt-Nd3: (TS23, RT-PCR)
- Mir770 (microRNA 770): (TS20, RT-PCR) PMID:39382697
- Dhx29 (DExH-box helicase 29): (TS20, knock-in reporter) PMID:24194600
- Rbm6 (RNA binding motif protein 6): (TS10, northern) PMID:10353602; (TS25, northern) PMID:10353602; 2 more
- Ucp2: (TS18, northern) PMID:9559644; (TS26, northern) PMID:9559644; 2 more
- Ccdc59: (TS13, RT-PCR); (TS11, RT-PCR); 1 more
- Sharpin: (TS21, RNA in situ) PMID:20956555
- Reep3: (TS13, RNA in situ) PMID:18973680; (TS11, RNA in situ) PMID:18973680
- Fbxw5: (TS24, RNA in situ) PMID:15226823
- Gjd4: (TS21, RT-PCR) PMID:15466892; (TS21, northern) PMID:15466892; 5 more
- H2bc4 (H2B clustered histone 4): (TS20, RT-PCR) PMID:12466854; (TS15, RT-PCR) PMID:12466854; 3 more
- Lhx8: (TS22, RNase protection) PMID:9570771; (TS23, RNase protection) PMID:9570771; 6 more
- Ptk6 (PTK6 protein tyrosine kinase 6): (TS24, RNase protection) PMID:7838533; (TS25, RNase protection) PMID:7838533; 2 more
- Sema3b: (TS24, northern) PMID:7748561; (TS23, northern) PMID:7748561; 4 more
- Pals1: (TS20, RT-PCR) PMID:29155075
- Zfp346: (TS20, knock-in reporter) PMID:24194600
- Chd7: (TS20, RNA in situ) PMID:30277262; (TS15, RT-PCR) PMID:17334657; 2 more
- Lmf1: (TS23, RNA in situ) PMID:21267068; (TS23, RNA in situ) PMID:25302068; 2 more
- Naa10 (N(alpha)-acetyltransferase 10, NatA catalytic subunit): (TS17, knock-in reporter) PMID:34355692
- Lrrc14: (TS23, RT-PCR) PMID:19720120; (TS15, RNA in situ) PMID:19720120
- Tgfbr3: (TS25, RT-PCR) PMID:15342483
- Ska3: (TS24, immunohistochemistry) PMID:33106477
- Dld: (TS23, RNA in situ) PMID:21267068; (TS22, RNA in situ) PMID:17626619; 1 more
- Htr1d: (TS23, RT-PCR); (TS17, RT-PCR) PMID:28031476
- Wdr4: (TS26, RT-PCR) PMID:10950928; (TS20, RT-PCR) PMID:10950928; 6 more
- Adamts5 (ADAM metallopeptidase with thrombospondin type 1 motif 5): (TS18, northern) PMID:10464288; (TS13, RT-PCR) PMID:12466854; 7 more
- Six5 (sine oculis-related homeobox 5): (TS19, RT-PCR) PMID:19102749
- Mir122: (TS15, RNA in situ) PMID:16369549; (TS17, RNA in situ) PMID:16369549; 1 more
- Dtx3l: (TS17, RNA in situ) PMID:18069692
- Osbpl3 (oxysterol binding protein-like 3): (TS17, RT-PCR) PMID:23233200; (TS20, RT-PCR) PMID:12215260; 3 more
- Vamp8: (TS20, knock-in reporter) PMID:24194600
- Slc44a4: (TS23, RNA in situ) PMID:21267068
- Snord115: (TS15, RT-PCR) PMID:25300248; (TS11, RT-PCR) PMID:25300248
- Lingo3: (TS17, RNA in situ) PMID:18297755; (TS20, RT-PCR) PMID:18297755; 7 more
- Atp9a: (TS13, RNA in situ) PMID:22008794; (TS11, RNA in situ) PMID:22008794; 1 more
- Cdh8: (TS22, RNA in situ) PMID:17953485
- Pcdhb21: (TS25, RT-PCR) PMID:22415368
- Crlf3 (cytokine receptor-like factor 3): (TS24, RNA in situ) PMID:15226823
- Mrpl49: (TS11, RT-PCR) PMID:32987154; (TS13, RT-PCR) PMID:32987154
- Idh3g: (TS22, RNA in situ) PMID:17626619
- Pyroxd1: (TS20, knock-in reporter) PMID:41772734
- Ctdp1: (TS11, immunohistochemistry) PMID:33408128
- Trim27 (tripartite motif-containing 27): (TS22, RT-PCR) PMID:22556269
- Pafah1b3: (TS23, RT-PCR)
- Cdh22: (TS15, RT-PCR) PMID:20723620; (TS24, northern) PMID:10398531; 8 more
- Krt19: (TS23, northern) PMID:2483396; (TS21, northern) PMID:2483396; 12 more
- Gng4: (TS13, RNA in situ) PMID:22008794
- Usp16: (TS13, RT-PCR) PMID:12466854; (TS26, RT-PCR) PMID:12466854; 2 more
- Hoxb: (TS20, northern) PMID:3000607
- Ebi3: (TS06, RT-PCR) PMID:12646495; (TS08, RT-PCR) PMID:12646495
- Gadd45g: (TS11, RT-PCR) PMID:21843656; (TS13, RT-PCR) PMID:21843656; 3 more
- Il23a: (TS08, RT-PCR) PMID:12646495; (TS06, RT-PCR) PMID:12646495
- Hdac6: (TS21, western) PMID:39710325
- Sox14: (TS23, RT-PCR)
- Acvr2b: (TS09, northern) PMID:7748787; (TS11, northern) PMID:7748787; 8 more
- Col1a1 (collagen, type I, alpha 1): (TS19, RT-PCR) PMID:8806434; (TS20, northern) PMID:6308457; 27 more
- Abhd3: (TS10, RT-PCR) PMID:11922611; (TS25, RT-PCR) PMID:11922611; 2 more
- Gatad1: (TS22, northern) PMID:12062807
- Slc1a2: (TS23, RT-PCR)
- Pea15a: (TS23, northern) PMID:11210189; (TS13, RT-PCR) PMID:11401431; 3 more
- Slc35h1: (TS10, northern) PMID:12461647; (TS25, northern) PMID:12461647; 2 more
- Jakmip2: (TS10, RT-PCR) PMID:30026265
- Cmtr2: (TS15, RT-PCR) PMID:39094818; (TS20, knock-in reporter) PMID:39094818; 1 more
- Phf8: (TS24, RNA in situ) PMID:16199551
- Ezh2: (TS17, northern) PMID:8861097; (TS17, western) PMID:25463925; 32 more
- Ca7: (TS22, RNA in situ) PMID:17626619
- Bbs4: (TS20, knock-in reporter) PMID:24194600
- Supv3l1: (TS11, knock-in reporter) PMID:19937380; (TS19, knock-in reporter) PMID:19937380; 3 more
- Rimklb: (TS20, knock-in reporter) PMID:24194600
- D11Pas73: (TS17, RT-PCR) PMID:12383505; (TS22, RT-PCR) PMID:12383505
- Rabl2: (TS11, RNA in situ) PMID:18973680; (TS13, RNA in situ) PMID:18973680
- Rps18: (TS09, RT-PCR) PMID:15112104; (TS16, RT-PCR) PMID:15112104
- Tgfbr1: (TS15, RNA in situ) PMID:14580334; (TS20, RT-PCR) PMID:18945958; 5 more
- Bcs1l (BCS1 homolog, ubiquinol-cytochrome c reductase complex chaperone): (TS21, immunohistochemistry) PMID:17049929; (TS10, immunohistochemistry) PMID:17049929; 2 more
- Lgmn: (TS23, RNA in situ) PMID:21267068
- Rmi2: (TS15, RT-PCR) PMID:23900276
- Lim2 (lens intrinsic membrane protein 2): (TS17, RT-PCR) PMID:12097863
- Trf: (TS13, western) PMID:1397688; (TS15, RT-PCR) PMID:16787915
- Serpinb2: (TS21, RT-PCR) PMID:11154109; (TS13, RT-PCR) PMID:11154109; 10 more
- Sema6a: (TS20, knock-in reporter) PMID:24194600; (TS10, RT-PCR) PMID:30026265
- Lrwd1: (TS17, knock-in reporter) PMID:35451548; (TS21, knock-in reporter) PMID:35451548
- Kctd12: (TS20, northern) PMID:15357420; (TS23, northern) PMID:15357420; 15 more
- Gata5: (TS09, RT-PCR) PMID:24677751; (TS13, RT-PCR) PMID:22046433; 4 more
- Scn2b (sodium channel, voltage-gated, type II, beta): (TS11, RNA in situ) PMID:18973680; (TS13, RNA in situ) PMID:18973680
- Ppp2r3d: (TS10, northern) PMID:18715506; (TS23, northern) PMID:18715506; 2 more
- Hspb2: (TS20, knock-in reporter) PMID:24194600
- Bhlhe40: (TS20, knock-in reporter) PMID:24194600
- Sh3kbp1: (TS23, RNA in situ) PMID:21267068
- Prrx1 (paired related homeobox 1): (TS23, RT-PCR) PMID:1383943; (TS17, northern) PMID:1383943; 25 more
- H1f0: (TS17, immunohistochemistry) PMID:28766996; (TS13, immunohistochemistry) PMID:28766996; 1 more
- Ppp2r5e: (TS22, northern) PMID:15095873; (TS10, northern) PMID:15095873; 3 more
- Igf2bp1: (TS25, western) PMID:9891060; (TS20, western) PMID:9891060; 11 more
- Cpz: (TS14, immunohistochemistry) PMID:11287206; (TS20, immunohistochemistry) PMID:11287206; 2 more
- Chil3: (TS18, RT-PCR) PMID:25294623; (TS25, RT-PCR) PMID:25294623; 2 more
